atrioventricular node cell development
Sus scrofa, Gene Ontology annotations

The process whose specific outcome is the progression of an atrioventricular (AV) node cell over time, from its formation to the mature state.

Identifier: GO:0060928
Synonyms: AV node cell development
Parent terms: is a cardiac pacemaker cell development; part of atrioventricular node cell differentiation
Aspect: biological process
Evidence codes: IEA electronic annotation

Genes annotated directly (2):
- MAML1 (mastermind like transcriptional coactivator 1): involved in, IEA
- TBX5 (T-box transcription factor 5): involved in, IEA
